Organism: Homo sapiens
Source: GenCC gene-disease validity submissions

Genes (3):
- INTS13 (integrator complex subunit 13): strong (autosomal recessive, PanelApp Australia) PMID:36229431
- FUZ (fuzzy planar cell polarity protein): limited (autosomal recessive, G2P) PMID:19767740 PMID:29068549
- TBC1D32 (TBC1 domain family member 32): moderate (autosomal recessive, Franklin by Genoox) PMID:32573025

Disease: orofaciodigital syndrome
Identifier: MONDO:0015375
